microRNA set: LYL1
Species: Homo sapiens
Database: miEAA, NPInter mature

microRNAs (3):
- hsa-miR-10b-3p
- hsa-miR-339-5p
- hsa-miR-10a-3p
